Organism: Rattus norvegicus
Source: miEAA, miRWalk GO mature

microRNAs (10):
- rno-miR-133a-3p
- rno-miR-133b-3p
- rno-miR-144-3p
- rno-miR-27a-3p
- rno-miR-27b-3p
- rno-miR-29a-3p
- rno-miR-29b-3p
- rno-miR-29c-3p
- rno-miR-34a-5p
- rno-miR-98-5p

microRNA set: GO0032869 cellular response to insulin stimulus
